GO term: regulation of ubiquitin-dependent protein catabolic process
Species: Macaca mulatta
Database: Gene Ontology annotations
Description: Any process that modulates the frequency, rate or extent of ubiquitin-dependent protein catabolic process.
Identifier: GO:2000058
Synonyms: regulation of protein ubiquitination during ubiquitin-dependent protein breakdown; regulation of protein ubiquitination during ubiquitin-dependent protein catabolism; regulation of protein ubiquitination during ubiquitin-dependent protein degradation; regulation of protein ubiquitinylation during ubiquitin-dependent protein catabolic process; regulation of protein ubiquitinylation during ubiquitin-dependent protein catabolism; regulation of protein ubiquitylation during ubiquitin-dependent protein catabolic process
Parent terms: is a regulation of protein catabolic process
Regulates: regulates ubiquitin-dependent protein catabolic process
Child terms with annotated genes: regulation of proteasomal ubiquitin-dependent protein catabolic process (102); negative regulation of ubiquitin-dependent protein catabolic process (45); positive regulation of ubiquitin-dependent protein catabolic process (78)
Aspect: biological process
Evidence codes: IBA biological aspect of ancestor; IEA electronic annotation

Genes annotated directly (5):
- LATS1 (large tumor suppressor kinase 1): involved in, IEA
- UBE3A (ubiquitin protein ligase E3A): involved in, IBA; IEA
- L3MBTL3 (L3MBTL histone methyl-lysine binding protein 3): involved in, IEA
- PTK2B (protein tyrosine kinase 2 beta): involved in, IEA
- NUB1 (negative regulator of ubiquitin like proteins 1): involved in, IBA

Further genes annotated to more specific terms (123):
- TGFB1I1 (transforming growth factor beta 1 induced transcript 1)
- CSNK1A1 (casein kinase 1 alpha 1)
- PLK1 (polo like kinase 1)
- LAPTM5 (lysosomal protein transmembrane 5)
- EGF (epidermal growth factor)
- CDK1 (cyclin dependent kinase 1)
- RNF139 (ring finger protein 139)
- HIPK2 (homeodomain interacting protein kinase 2)
- CCDC6 (coiled-coil domain containing 6)
- SIRT1 (sirtuin 1)
- OGT (O-linked N-acetylglucosamine (GlcNAc) transferase)
- COMMD1 (copper metabolism domain containing 1)
- NKD2 (NKD inhibitor of WNT signaling pathway 2)
- RNF180 (ring finger protein 180)
- PRKN (parkin RBR E3 ubiquitin protein ligase)
- MAP1A (microtubule associated protein 1A)
- MTOR (mechanistic target of rapamycin kinase)
- PML (PML nuclear body scaffold)
- BCAP29 (B cell receptor associated protein 29)
- DESI1 (desumoylating isopeptidase 1)
- DMPK (DM1 protein kinase)
- SMURF1 (SMAD specific E3 ubiquitin protein ligase 1)
- CSNK2A2 (casein kinase 2 alpha 2)
- MDM2 (MDM2 proto-oncogene)
- PYHIN1 (pyrin and HIN domain family member 1)
- CSNK1E (casein kinase 1 epsilon)
- TRIB1 (tribbles pseudokinase 1)
- FHIT (fragile histidine triad diadenosine triphosphatase)
- DAB2 (DAB adaptor protein 2)
- TRIB2 (tribbles pseudokinase 2)
- DDA1 (DET1 and DDB1 associated 1)
- SIRT6 (sirtuin 6)
- CCDC22 (coiled-coil domain containing 22)
- AXIN2 (axin 2)
- GABARAP (GABA type A receptor-associated protein)
- USP38 (ubiquitin specific peptidase 38)
- DET1 (DET1 partner of COP1 E3 ubiquitin ligase)
- USP7 (ubiquitin specific peptidase 7)
- KAT2B (lysine acetyltransferase 2B)
- USP14 (ubiquitin specific peptidase 14)
- KAT2A (lysine acetyltransferase 2A)
- DDRGK1 (DDRGK domain containing 1)
- BAG5 (BAG cochaperone 5)
- BAG6 (BAG cochaperone 6)
- KLHL40 (kelch like family member 40)
- PSMD10 (proteasome 26S subunit, non-ATPase 10)
- LOC720054 (heat shock 70 kDa protein 1A)
- HSPBP1 (HSPA (Hsp70) binding protein 1)
- XPO1 (exportin 1)
- TRAF7 (TNF receptor associated factor 7)
- PAQR3 (progestin and adipoQ receptor family member 3)
- PABIR3 (PABIR family member 3)
- PLK3 (polo like kinase 3)
- RAD23B (RAD23 homolog B, nucleotide excision repair protein)
- PRICKLE1 (prickle planar cell polarity protein 1)
- SOCS4 (suppressor of cytokine signaling 4)
- AXIN1 (axin 1)
- GLMN (glomulin, FKBP associated protein)
- GIPC1 (GIPC PDZ domain containing family member 1)
- RPL5 (ribosomal protein L5)
- NOP53 (NOP53 ribosome biogenesis factor)
- ZER1 (zyg-11 related cell cycle regulator)
- PSEN1 (presenilin 1)
- TF (transferrin)
- USP9X (ubiquitin specific peptidase 9 X-linked)
- GSK3B (glycogen synthase kinase 3 beta)
- CDC20 (cell division cycle 20)
- USP5 (ubiquitin specific peptidase 5)
- CDC20B (cell division cycle 20B)
- PABIR2 (PABIR family member 2)
- SIRT2 (sirtuin 2)
- FBXW7 (F-box and WD repeat domain containing 7)
- ARAF (A-Raf proto-oncogene, serine/threonine kinase)
- RACK1 (receptor for activated C kinase 1)
- ZYG11B (zyg-11 family member B, cell cycle regulator)
- CBX4 (chromobox 4)
- RBX1 (ring-box 1)
- UBXN1 (UBX domain protein 1)
- RPP21 (ribonuclease P subunit p21)
- PRMT6 (protein arginine methyltransferase 6)
- TRIM39 (tripartite motif containing 39)
- SH3RF2 (SH3 domain containing ring finger 2)
- ERF (ETS2 repressor factor)
- BCAP31 (B cell receptor associated protein 31)
- SOCS5 (suppressor of cytokine signaling 5)
- WAC (WW domain containing adaptor with coiled-coil)
- CCAR2 (cell cycle and apoptosis regulator 2)
- UCHL5 (ubiquitin C-terminal hydrolase L5)
- TTC36 (tetratricopeptide repeat domain 36)
- PIAS1 (protein inhibitor of activated STAT 1)
- FBXW8 (F-box and WD repeat domain containing 8)
- N4BP1 (NEDD4 binding protein 1)
- GNA12 (G protein subunit alpha 12)
- EIF3H (eukaryotic translation initiation factor 3 subunit H)
- LRRK2 (leucine rich repeat kinase 2)
- SGTA (small glutamine rich tetratricopeptide repeat co-chaperone alpha)
- FZR1 (fizzy and cell division cycle 20 related 1)
- MAPK9 (mitogen-activated protein kinase 9)
- UBQLN4 (ubiquilin 4)
- USP26 (ubiquitin specific peptidase 26)
- PHF20L1 (PHD finger protein 20 like 1)
- CLU (clusterin)
- TLK2 (tousled like kinase 2)
- RAD23A (RAD23 homolog A, nucleotide excision repair protein)
- FBXO32 (F-box protein 32)
- AKT1 (AKT serine/threonine kinase 1)
- WDR20 (WD repeat domain 20)
- DVL1 (dishevelled segment polarity protein 1)
- VCP (valosin containing protein)
- COP1 (COP1 E3 ubiquitin ligase)
- TAF1 (TATA-box binding protein associated factor 1)
- TRIB3 (tribbles pseudokinase 3)
- STYX (serine/threonine/tyrosine interacting protein)
- GSK3A (glycogen synthase kinase 3 alpha)
- HERPUD1 (homocysteine inducible ER protein with ubiquitin like domain 1)
- HFE (homeostatic iron regulator)
- CAMLG (calcium modulating ligand)
- HAMP (hepcidin antimicrobial peptide)
- CBFA2T3 (CBFA2/RUNX1 partner transcriptional co-repressor 3)
- FOXF2 (forkhead box F2)
- HSP90AB1 (heat shock protein 90 alpha family class B member 1)
- RCHY1 (ring finger and CHY zinc finger domain containing 1)
- STK33 (serine/threonine kinase 33)
